19036130-TableS1b
Homo sapiens, Harmonizome dataset GeneSigDB Published Gene Signatures

Study: PMID:19036130
Link: http://genesigdb.org/genesigdb/signaturedetail.jsp?signatureId=19036130-TableS1b
Set type: PubMedID
Association: gene-PubMedID associations by PubMedID of publication reporting gene signature
Measurement: association by data aggregation

Genes (285):
ABCA1, ABCB1, ACE2, ACSM3, ADAMDEC1, AGR2, AGTR2, AKR1C3, ALDH1A1, ALOX5AP, ANGPTL2, ANGPTL7, ANXA8, AQP4, AQP8, AQP9, ATP12A, ATP1B1, ATP2A3, ATP2C2, AVIL, B3GNT5, BACE1, BAIAP2L1, BGLAP,
BNIP3, C1GALT1, C3, CA1, CA4, CADPS2, CAMK2B, CBR3, CCL11, CCL7, CCL8, CCN1, CD14, CD177, CD1D, CD2AP, CDC50B, CDH1, CDH17, CDX1, CEACAM1, CFD, CFI, CFTR, CGREF1,
CHAD, CHGB, CLCA2, CLDN2, CLDN3, CLDN8, CLRN3, CMTM3, CNTN1, COCH, COL11A1, CPE, CREB3L4, CRISP1, CTNNBIP1, CXCL12, CXCL2, CYP2C18, CYP2E1, CYP51A1, DBP, DDC, DDIT4L, DMBT1, DSC1,
DSC2, DSG2, EAF2, EHF, ENTPD5, EPS8L3, ERBB3, ERN2, ERO1A, F2R, F3, FBP2, FCGBP, FDFT1, FDPS, FGFBP1, FOXA2, FUT9, FXYD4, GABRP, GALE, GALNT3, GALNT4, GALNT6, GALNT7,
GBP1, GCAT, GDF10, GDPD3, GIPC2, GJB6, GLO1, GMFG, GNA14, GNE, GP2, GPNMB, GPX2, GSTA1, GSTM1, GSTT1, GUCA2A, HAS2, HLA-A, HLA-DRB5, HMGCR, HMGCS1, HNF4A, HOXB13, HP,
HPGD, HRNR, HSD11B1, ID3, IDI1, IFI16, IL1B, IL36B, INSL5, IRAG2, ISG20, JCHAIN, KCNE3, KLK1, KLK10, KRT17, KRT18, KRT20, KRT25, KRT27, KRT33A, KRT71, KRT8, KRT84, KRTAP16-1,
LDHB, LDLR, LGALS12, LGALS4, LILRB4, LPO, LSS, LTBP1, LY6G6C, LYPD3, MAL2, MANSC1, MAOA, MBOAT1, ME2, MEP1A, MEP1B, MGST2, MITF, MMP10, MMP11, MMP3, MS4A8, MSMO1, MT4,
MUC13, MUC3A, MUC5B, MYL1, MYO15B, MYO5B, MYO5C, NANS, NDUFS5, NDUFV1, NPPC, NR1D1, P4HA2, PADI1, PADI4, PAPSS2, PCDHB9, PGLYRP1, PIGR, PIM1, PLA2G10, PLA2G2E, PLA2G7, PLSCR1, POLR3G,
PRAP1, PRDX6, PRSS22, RAB25, RAB27B, RAB3D, RASD2, REG4, RNF186, RPS6, RTP4, S100A8, S100G, SAA1, SATB2, SCIN, SELENBP1, SEMA4G, SERPINB11, SERPINB2, SERPINB5, SERPINB7, SERPINE2, SETD4, SFN,
SFRP4, SGCG, SH3BGRL2, SLC12A8, SLC16A1, SLC20A1, SLC24A3, SLC25A19, SLC25A51, SLC26A2, SLC26A3, SLC35A1, SLC39A11, SLC44A4, SLC5A1, SLC5A8, SLC5A9, SLC60A1, SLC6A14, SLURP1, SOX4, SPDEF, SPINK1, SPINK4, SPINT2,
SPON1, SPRR1B, SQLE, SQOR, STARD10, SULF2, SULT1B1, SULT1D1P, SYCN, TACSTD2, TCHH, TFF1, TFF3, THBS2, THBS4, TM4SF20, TMEM176B, TMEM71, TMEM97, TMPRSS4, TPSAB1, TREX2, TRIM2, TRIM31, TSPAN1,
TST, TUBB, UBTF, UGT2B10, UOX, UPK3A, UTS2, VAMP3, VIL1, WFDC5
